# ooplasm (GO:1990917)

Organism: Mus musculus
Source: miEAA, GO Annotations indirect mature

microRNAs (16):
- mmu-miR-669m-3p
- mmu-miR-466d-3p
- mmu-miR-466a-3p
- mmu-miR-466e-3p
- mmu-miR-124-3p
- mmu-miR-466n-3p
- mmu-miR-495-3p
- mmu-miR-297b-3p
- mmu-miR-301b-3p
- mmu-miR-741-3p
- mmu-miR-1192
- mmu-miR-362-5p
- mmu-miR-467g
- mmu-miR-669f-3p
- mmu-miR-494-3p
- mmu-miR-3086-3p
